Organism: Caenorhabditis elegans
Source: WormBase development annotations

Genes expressed at this stage: WBPaper00040986 (56):
alr-1, ama-1, attf-4, C25D7.10, C50F7.5, cdc-5L, ceh-16, ceh-21, ceh-41, ceh-43, ceh-6, cep-1, cnd-1, dhhc-10, die-1, dsl-1, egl-27, egl-5, elt-1, elt-6, eor-1, F21D5.9, fkh-4, gadr-1, ges-1,
glp-1, lin-26, lin-39, lsy-27, mab-5, madf-10, mnm-2, moe-3, myrf-2, nfyb-1, nhr-171, nhr-23, nhr-25, nhr-49, nhr-68, nhr-69, pal-1, pgp-3, pha-4, R144.3, rad-54.L2, rbm-26, saeg-2, sdz-28, sup-37,
swsn-7, tbx-8, tps-2, ttx-3, unc-130, zip-8

Life stage: 444 min post first-cleavage Ce
The time period encompassing the 444th minute post first cleavage at 20 Centigrade with respect to Sulston's lineage tree.
Identifier: WBls:0000555
Parent terms: is a occurrent; is a C. elegans life stage occurring during 1.5-fold embryo; part of 1.5-fold embryo Ce
